# Transcriptional And Post-Translational Regulation Of MITF-M Expression And Activity

Organism: Homo sapiens
Source: Enrichr library Reactome Pathways 2024
Set type: genes taking part in a curated pathway
Resource: https://reactome.org/download-data

Genes (51):
AIMP1, AIMP2, AKT3, ALX3, CDH1, CREB1, CREBBP, CTNNB1, DARS1, EDN1, EDN3, EDNRB, EEF1E1, EPRS1, FOXD3, GSK3B, HDAC1, HINT1, IARS1, ID1, KARS1, KIT, KITLG, LARS1, LEF1,
MAPK1, MAPK3, MARS1, MC1R, MC3R, MC4R, MC5R, MITF, PAX3, POMC, POU3F2, QARS1, RARS1, RPS6KA1, SIRT1, SNAI2, SOX10, SOX2, SOX9, TBX3, TFE3, TFEB, TFEC, WNT3A, XPO1,
ZIC1
